OTX2 (orthodenticle homeobox 2) (part 1 of 8)
Homo sapiens, GTRD 20.06

Method: at least one ChIP-seq meta-cluster of the factor in the promoter, -1000 to +100 bp from the transcription start site

Bound genes (21319):
BBS4, ERP44, ENOX2, SNRPF-DT, TMEM44, ENSG00000221990, ZNF669, KLHL9, AP001469.3, U47924.2, CARHSP1-DT, MTX3, EIF3F, KITLG, AXDND1, GSTO1, AC024579.1, WDR31, LIPT2, FKBP10, LAX1, PTRH1, VENTX, RPL31, TNFRSF19,
NPRL3, RNU6-1299P, ENSG00000272662, HEPH, ILKAP, ENSG00000260271, PRRT3-AS1, FBXL7, SYNGR1, RPL26P20, FAM81A, CYBA, COA6, CEBPZ, ZNF383, GRM4, SLC41A1, LINC01109, NGDN, CHD2, PPP1R16A, AP001922.6, RPL23AP70, CREG2, MIR4715,
C6, AC020656.2, DSCC1, RPLP2, NREPP1, SDCBP, SNORD50B, SARAF, KCND2, LOC124904048, LOC124905951, PRPF38B, ENSG00000272556, SLCO5A1-AS1, AC019193.2, PLEKHA4, ATP6V0E2-AS1, ZNG1B, ETS1, ENSG00000236621, AL359258.2, VIPAS39, SKIC3, MTPN, SOX13,
LINC01686, USP51, NOP14, FGD1, THAP11, ANKRA2, COCH, IGLV7-46, OR5M2P, ENSG00000225510, ENSG00000240520, EPM2A, NT5DC3, ENSG00000235382, AC000035.1, ACAP3, AL360268.2, ANKRD33, EXO5, ENSG00000276057, PCDHAC2, NSUN4, AC137590.2, PDCD6, SNX8,
MIR3936HG, BMP4, TMEM198, LRRC37A17P, RNU6-762P, CDKN2D, URM1, CUL4B, RPL30P1, BARHL1, FHIP2A, ENSG00000254732, ENSG00000279040, ELSPBP1, RAB7A, NPPC, BAIAP2, RIN2, LOC100505774, POR, NAV2, CEP192, AC090506.1, EEF1A1P23, PLPPR2,
SNORD17, UQCC5, CUL4A, AC053503.5, LINC02846, ARHGAP1, ZNF568, ABHD12, SLC38A5, LINC02078, ZNF227, PI4K2A, ZNF619, SERPINB6, H2AZ2-DT, ENSG00000259595, TFAP4, GRPR, IMMT, PTER, KLK8, RBBP8P2, CFAP58, TMEM14B-DT, ROGDI,
ISY1, ENSG00000256825, LRR1, PRPSAP1, DYNC1LI1, ZDHHC8BP, B9D2, LINC02518, HMGN2P26, PCSK9, POLR2B, RABEP1, ZNF436, EXOSC6, MIR3927, ENSG00000229716, ENSG00000270273, WDR76, DMBT1L1, POLR1B, PSMA3, YOD1, AC008083.2, AC006960.3, AC005342.1,
TRIB1, ALOX12B, HMGB4, TMED5, GLDN, ENSG00000255517, ATF7-NPFF, AL033528.2, MRPL13, DUSP6, DUSP1, TBCD, PLD2, YTHDF1, MYL5, SERPINH1, PTGDS, PRRT2, PDZD8, ARL14, TPM4, AL356488.2, DHX8, MAP3K4-AS1, ENSG00000282870,
SH3GL1, APLP2, VPS36, BATF2, CLDND1, PWWP3A, ZNF517, GSK3B-DT, ENSG00000255330, RPL21P112, SQSTM1, MYL6B, CSRP1, LIG1, AC004917.1, ARHGEF28, PYCR3, FSIP1, TRAF3, ZNF862, PUS1, UBE2D3, ENSG00000159712, RPL6P11, SH3TC2,
STYX, LOC107986951, C1orf35, MTHFD1L, SLC25A5, USP39, RNU2-4P, ENSG00000231294, RELL2, PXN-AS1, LRRC7-AS1, ENSG00000273007, VPS4A, ATG9A, LINC00485, FBXO34-AS1, TRAF6, PNLIPRP1, TAF9B, ASNS, TRAJ26, CRYBB2P1, ENSG00000232445, CFAP184, ENSG00000258010,
NICOL1, SLC25A1, RNU5A-8P, PCSK7, SLC36A4, RAE1, MIR4536-1, UFSP1, SLC30A7, H3P32, BTF3L4, AC135178.4, HUS1, AC022395.1, FAM13A, ENSG00000275103, MTND4LP14, ENSG00000215221, KLHL27, ENSG00000260430, KIAA1191P1, ACSL1, H2AC15, SAMHD1, H2BC14,
AQP4-AS1, SLC25A21-AS1, AC005256.1, PCSK5, PRDM4-AS1, ENSG00000139656, ABCB7, LAD1, ENSG00000257360, ACVR1B, ENSG00000272894, MIXL1, VPS16, ENSG00000149557, ZFP30, CA10, MYL4, ZNF30, RPL17P3, ITLN2, CIAO3, PDLIM3, SCG5-AS1, ABHD3, AC103691.1,
ZNF318, ENSG00000280408, ENSG00000250068, JAKMIP2, AL158069.1, OXLD1, AC134043.2, ZNF511-PRAP1, AC025162.1, SALL4, ITGA7, DAD1, ENSG00000267952, POLR3G, AL451064.1, LINC01587, NPHS1, VAV3-AS1, LOC100128770, AC093010.2, GTF2A1, RBBP8, SLC38A1, AC015849.2, FOSB,
ADD1, LINC01115, RPS14, NDUFB7, AC091133.3, C5orf15, CHIT1, AC012291.2, CDIP1, MAN2C1, AC093424.1, KCTD3, AC092143.2, SNHG29, RNA5SP441, ZNF488, PLEKHH3, AC005863.1, LFNG, NKAIN4, ABI3, ENSG00000238259, PSMG3, TPM3, ITGB4,
RP1, ACSM1, LOC105374645, ULK1, SKP1, IL5, ZNF85, CMPK2, HIPK3, ETV2, ZC3H12D, LOXL4, CBX6, TMEM170A, FBL, ZNF438, TEX14, ANP32A, ACHE, ENSG00000276664, H3C6, CNN3, GOLPH3, MIR4705, KXD1,
OSGEP, RN7SL815P, CDIPTOSP, ATP5F1A, LINC02889, ENSG00000213310, AC092140.2, DLGAP1, ATP2A2, ZNF775, SBNO1-AS1, AC003043.1, ENSG00000248715, SYNE2, ENSG00000260493, MEIS1, ENSG00000264876, ZNF281, PCED1B-AS1, MIR1286, GPATCH4, H4C8, LINC02230, KRTAP24-1, ENSG00000251151,
AFF4-DT, TMEM38B, TPM2, Z94721.1, THUMPD3, TRBV27, ARL6, IL24, MIR212, IFT88, BAZ2B-AS1, MOSPD3, UNC5D, AC104118.1, AC105227.1, NEUROD1, LINC03051, EOLA2-DT, ENSG00000278865, ENSG00000268438, HLX, ENSG00000255234, DIAPH2, RBP1, MFN2,
PTP4A1, AL109930.1, AC090360.1, DNAH12, AL162595.2, LITAF, AC011773.1, ZNF408, ADIPOR2, NGRN, SLC35H1, MIR1972-1, HPGD, YAP1, RNF20, ENSG00000249216, IFNAR2-IL10RB, SPCS2, Z82244.1, MIR4455, TRAJ60, TRIT1, SPRED2, SLC41A2, ENSG00000236411,
TRBV25OR9-2, LINC01483, TSC22D1, ENSG00000280571, TIPE2, CAB39L, DUSP13B, ENSG00000258810, SPATA17, VPS33B-DT, CCDC40, CLBA1, MKNK2, CNTFR, NUP107, WBP11, DAW1, FAM229B, PIK3R2, TRIP10, CCAT2, CPSF4L, RFXANK, AC243829.2, ADH5P3,
SLC35E2B, CLDN8, LOC101929488, RMND1, AC017104.3, LRP10, MAGOHB, DOK1, UBE2A, LINC01251, ENSG00000280040, EXOSC7, AC073476.4, RORB, CSNK2B, ENSG00000283352, ZNF471, UGT3A1, ENSG00000226441, NUDCD3, ENSG00000279865, SLC17A7, DFFB, ENSG00000263146, AP000233.2,
GAPDHP56, C7, ENSG00000214559, PODXL2, PEBP1, ENSG00000218617, ARNT2, LOC730668, AL157400.4, ENSG00000186448, ENSG00000236478, AC005089.1, SASS6, DESI2, ERMARD, PCDHB1, AC005972.3, PPP3R1, AC016526.4, ENSG00000258503, WDR35, AL596247.1, LINC01239, NORAD, GPR199P,
ABHD5, HEPN1, CCPG1, COPS2, ENSG00000256464, H2AX, CLDN6, TP53RK, LINC01159, FOXF1, SPEF1, ARPC1A, PDCD10, EEIG2, TM2D2, CAPZA2, AL645608.1, HADH, ATG5, INSM1, AC006483.2, MTFMT, ENSG00000263300, AL356055.1, SLC15A4,
CYP26B1, ISG15, LINC02947, GTF2IP12, LINC00641, LOC105370109, NOP53, ADAMTS3, VTRNA1-1, RNF213-AS1, ENSG00000276229, ZNF490, DRC2, CNTROB, RNU6-960P, ENSG00000200084, AKR1D1, LOC105371430, GRM8-AS1, TTC27, EDEM1, FDPS, RN7SL459P, AC027243.1, MRPL49,
AL355303.1, ENSG00000239995, ENSG00000249950, PAN3, FSD1L, SIX2, PPP1R13L, SEC24B-AS1, AL442128.2, KCNJ2-AS1, RAB21, FAM220A, CCDC85C, AC010201.1, MYOCOS, LINC01886, LINC01782, ATP23, UBE2E1, FICD, SULF1, ENSG00000272931, CLCN7, ENSG00000244627, SMARCD2,
ENSG00000254789, YEATS4, MRPL45, POLR1H, AP001363.2, TMEM94, AL109614.1, PPARGC1A, TMEM106A, RNA5SP379, DMWD, LOC101929372, UNG, ENSG00000272647, AC002480.2, PMEPA1, NOL12, LHX2, ENSG00000280958, GGACT, CA5BP1, AC069209.1, SLC33A1, AC108037.1, MT1X,
BISPR, GEN1, ZRANB3, ENSG00000205716, ENSG00000280189, CD63-AS1, RPL17P14, CDH6, ZCCHC4, ELP6, MAP2K4P1, RPL22, RESF1, AL160286.2, ENSG00000240328, NRSN2, CDH12, SEC61A1, PSMB2, ZNF767P, GPX8, ASB5, AP000640.1, BOLA3, IWS1,
SV2B, REL, GS1-24F4.2, FNDC9, PBRM1, ENSG00000248924, EEIG1, LINC01849, ENSG00000279353, ENSG00000213089, RNA5SP276, IRAK1BP1, LOC105372165, ADAM17, ENSG00000256742, VPS45, LOC105375483, ANKFY1, RNU7-63P, DISP3, EMG1, LNCTAM34A, CCS, RPS6KB1, RNU6-1121P,
PIWIL2, SLEAR, ENSG00000234044, ZC3H7B, MFHAS1, GOLGA8B, KDM4D, CRPPA-AS1, MPV17L2, LOC100996437, H2BC21, RNU11, PDGFA-DT, BRD1, KLHL5, IDH3A, ENSG00000267325, TRPC6P7, RNA5SP40, RNA5SP60, ENSG00000260093, ZNF8-DT, AL355990.2, PHYHIPL, REXO1,
BCLAF3, LINC02293, EPN1, SON, ENO4, GMFB, AREG, MBNL1-AS1, CASC3, ZNF771, ENSG00000226856, AC005785.1, DCBLD1, MCTS1, CPEB3, BRWD3, SNORA74C-1, RNU6-94P, ANAPC4, AC016700.3, DGKI, RPL32P23, LOC100422398, ZNF740, ENSG00000203497,
MVB12A, GPR155, ATPSCKMT, ENSG00000244619, ANXA7, RNU6-1290P, STIMATE-MUSTN1, DYNLT1, ITPKC, FKTN, FILIP1, ENSG00000267001, LINC00237, AC084125.1, RNF125, SLC45A2, LOC124906892, EBPL, AC090826.2, PTRHD1, ARX, CDIPT, ENSG00000248491, VEZF1, ENSG00000249352,
TMEM160, FBXL17, LOC101929457, MIR106AHG, XPR1, LINC01276, ENSG00000240673, LOC102546299, AP3S2, SCPPPQ1, STK38, SBDS, CDADC1, AC078846.1, ALKBH1, AP3S1, ARL2-SNX15, AF111167.1, DEPDC7, VAT1L, REXO2, EHF, ENSG00000280265, DRC4, CUBN,
A1BG, KCNB1, LOC100129078, BCR, ECM2, AP003064.1, FAM50B, Z73495.1, AL157944.1, MIR301B, MAP1S, MIR548D1, AL355483.2, MR1, DEPDC5, RBBP6, MYDGF, LINC00629, TM6SF1, SCIRT, ABCB6, FOCAD, FBXW8, BAZ1A-AS1, SCOC,
ARGLU1, ISM1, TGFB3, MIR6508, ZNF747-DT, SHPK, RABEPK, ENSG00000279237, AC022726.1, DTD2, ENSG00000279753, MLLT3, ENSG00000256100, LRRC77P, CYSRT1, ENSG00000278448, RSAD1, MAPK6-DT, MIR5696, C17orf67, ENSG00000258999, PDE5A, SHE, WDR27, FNDC3B,
PCDHGB9P, AJ239318.1, NUP88, NT5E, EIF4B, RPA3, RPSAP1, ZFYVE9, SDE2, ENSG00000244286, SCHIP1, SCARF2, PTRH2, VGLL3, RNU6-563P, PAK1, AL592295.4, LLGL2, UBN2, METTL3, GINS2, PLBD1-AS2, AC103876.1, ARSK, FUT9,
ENSG00000213904, LINC02112, ZNF730, AC068205.1, TUT4, PAM16, RNU6-1219P, RNU6-883P, AC068790.6, MAML2, ENSG00000269476, CFAP57, IARS2, MIR6790, SNORD73B, PINK1, RBM34, AC023403.1, IL11RA, HPS1, COL21A1, DDX19A, FER1L6-AS1, SUGT1P4-STRA6LP-CCDC180, SIDT2,
AC005280.1, ENSG00000263370, SVIL-AS1, TEX9, KCNV2, MIR548M, DACH1, PDCL, MARS1, MC2R, ILF3-DT, AL035409.1, DBNL, PLCXD3, IER3IP1, RBL2, HMGB2, RAB5IF, ODAD3, MANBAL, ENSG00000254699, LOC124900339, NEIL2, ZNF181, CEP72,
LRRCC1, SNORA84, LAMTOR3, LRRC3B, LINC03143, MIR3934, SGK3, DNAJB12, TRAV8-6, DCST1, ENSG00000276087, AANAT, ENSG00000268061, BST1, ENSG00000228293, LINC02018, CFAP418-AS1, ENSG00000215146, SPRED1, ENSG00000260281, ATOH1, ENSG00000263212, ASS1, C1orf122, AC002558.3,
MRPL33, TYW1B, ZNF83, RNU7-53P, HROB, KIF13A, RPS15, AP003392.4, ENSG00000273046, DEXI, MYO1C, RPP25, STAMBPL1, RGS17, SHLD1, TMEM33, KIRREL3-AS3, RDH14, RNF213, RSL24D1, ZNF444, ZRANB2, CPEB4, RPA2, SPATS2,
ENSG00000228340, ENSG00000278868, CES2, ATP5PO, TMEM254, DHX33, ARPIN-AP3S2, PLXNB1, SEMA6A-AS2, ING3, TIPE3, MRNIP, LRP11, ENSG00000226853, ENSG00000248587, AC243773.1, PRELID3BP8, TYSND1, ENSG00000280435, THG1L, ENSG00000248511, TNS2, ENTPD1-AS1, CHST11, AC010883.1,
RNU6-1184P, MIR5584, SEPTIN3, ENSG00000236677, AL451127.1, ENSG00000242440, MARCKSL1, CSNK1G3, AC126118.1, LDHB, ENSG00000260806, HSDL1, NRN1, NDUFB4P12, TLNRD1, SLC12A2-DT, UQCRB, DIMT1P1, GTF3C2-AS2, LHX1-DT, BMP3, RPL13, ENSG00000233529, CDC20, FBRS,
CA14, AL451069.2, RN7SL607P, AP003031.1, LINC02052, MACC1-AS1, ENSG00000267395, LIPT2-AS1, ZNF302, SLFN11, RNU6-1197P, PRKN, STK32B, ENSG00000270775, ENSG00000271119, POTEF, DDX11-AS1, COMMD3, RAMP2, SCN4A, RBFOX2, KCNMA1, ENSG00000272006, ATP8B2, COX5A,
NDUFA13, MFAP1, TSNAX, NVL, C1orf94, ZHX1-C8orf76, PKD1P6, CAND1, NDFIP1, LINC02360, AGL, ENSG00000274322, ENSG00000230910, ENSG00000283196, SLC16A8, TMEM30CP, ADAM32, CFAP206, WWP2, GRM1, FGFR3, ENSG00000274086, ZNF251, PSME4, OTUB2,
CHRNB4, CD99L2, ENSG00000280285, ADAM28, ARAP3, ADAM9, AL158835.2, ELK4, TECPR1, LOC100422493, LOC400347, ENSG00000263627, STAB1, KIF27, ENSG00000254929, MBOAT2, LIX1, CACUL1, ENSG00000231584, DHRS7, ZNF346, ENSG00000268163, NAGS, ATG4D, DDX24,
EXOSC9, PAN2, ABCA5, PRKACB, FANCA, ZFP1, KDM1A, MALRD1-AS1, DDX1, RFKP2, STX4, PSORS1C1, ELAVL4, AP2A1, OAZ1, ENSG00000280852, ENSG00000272523, WWP1, RNA5SP110, SPTBN4, FANCD2, TRPM6, RPL7A, ENSG00000221857, ITGB8,
MIR145, TMED3, PLCH2, PFKFB4, URGCP, GBA2, SDF4, C5orf47, UGGT2, FIGNL1, Z95114.4, TADA2A, AC136424.2, RNU7-148P, TSPAN2, ENSG00000231547, IRAK4, KHDC4, DENND5B-AS1, SNTB1, XNDC1N, LINC02120, SENP6, FOXO4, TMEM145,
AC241644.1, RPP30, ENSG00000258380, FAM133A, GNB1-DT, LINC02289, USP36, FJX1, ENSG00000243538, ENSG00000258445, ENSG00000257359, IGLV6-57, AL928596.1, CACNA2D2, ENSG00000237436, PTGFRN, SMAD3, LINC00445, CRELD2, SNORD12B, GTF2H1, LOC124900322, EPHB6, PNPLA7, GINS3,
ENSG00000272407, TNPO1P1, KLRD1, PRDX5, BRIX1, SERTAD3, AC026124.2, AC092807.3, HECA, LOC107984010, DMAP1, ENSG00000224195, DAB1, SNORD88C, KIAA0930, GLRA3, RUNX2, AC058791.1, MIR3124, CCDC148, ENSG00000241991, DHX35, SORCS2, TIMP4, GVQW3,
FZD6, ENSG00000253772, AGMO, ZNF784, ENSG00000227038, GPATCH11, ENSG00000278292, EXTL3-AS1, ENSG00000225193, PSKH2, ACER2, HSPA8, ZFYVE19, ST6GALNAC4, ZNF689, ENSG00000225914, ADAMTS6, AC009522.1, LOC124902995, RNU6-2, VAV3, CCDC180, FBXO43, GMPPB, ESAM-AS1,
UTP3, AL392023.2, TRAPPC12, C1orf198, CASP3, TMEM203, LRRC39, AC009269.3, NAA16, RIDA, IL17RA, SHISA3, AC007485.1, MRPS2, SCAND3-AS1, BCL9, LOC105376060, P3H1, ENSG00000260742, KLHL25P1, GLYR1, SLF2, FOXK1, ENSG00000249519, SLC39A10,
SMIM45, AL137802.2, ATP11C, C6orf47, ENSG00000279845, CHCHD3, ACAP2, PCM1, AC254633.1, ENSG00000260650, RSPH3, KLHL10, CCT6P1, LINC01317, NR2F2-AS1, ZNF426, MPIG6B, LINC00189, AC005041.3, TBC1D22B, PCOTH, LDB1, ASXL3, ATP8B5P, AC112220.2,
ENSG00000176124, VRK2, ZNF365, ICE1, PRIMPOL, UBE2O, WDPCP, VPS9D1, PARP4, KIF2A, FKBP14, ENSG00000188223, ENSG00000258592, GIPC1, ENSG00000250600, PXYLP1, PFKL, NPC2, RN7SL362P, MEOX1, BOD1, IGSF9B, IGLV2-33, PAPSS1, GINM1,
MEF2C, NINL, AC130343.2, ENSG00000145391, NACA, PPAN, BCORL1, FKBPL, ARHGAP19-SLIT1, MSH3, AC073508.3, LOC107984948, TNFRSF17, SNX9-AS1, AQP11, NCOA6, TMEM135, CCT2, CAMK1G, ENSG00000228393, ELAC2, PROM2, MIR1246, HNRNPDL, LOC105371574,
MTMR14, MT-ND3, SPIN2B, PLPP3, ENSG00000224467, TRAJ6, ZNF598, CEP126, KANSL2, ZNF17, AC079209.2, TMEM88, ARMC2, CNOT12, KIFBP, SDAD1P1, AC008875.1, MIR3665, ENSG00000256206, TMEM187, STK33, ZNF736, ZNF654, PATL2, TRAF5,
IDH3G, ZNF610, PANX1, HAT1, ADO, ST20, RPL32, TJP3, LINC00856, ACACB, AC145285.6, GINS1, PDHA1, HR, LINC02366, ENSG00000270876, PLA2G4A, NDUFB9, POLD1, MOB1B, CYP4F12, NHLRC2, AC211433.2, SNRPA1-DT, GCN1,
CREBZF, CACNA1G-AS1, SERF2, RNVU1-22, KLHL4, CEBPD, MGME1, LOC101928093, TIRAP-AS1, PPP2R1A, METTL13, LINC02223, ENSG00000280331, ENSG00000277922, PDAP1, SH2D2A, YIPF7, KDM6B, SPTBN2, LINC01609, ENSG00000279035, DDX5, DNAJC18, BOLA3-DT, ABTB1,
NFIX, GREB1L, STRBP, ZNF582-DT, SEC14L3, RPS15A, MT-RNR1, NRXN2, ZCCHC7, SP6, PTBP2, AKR1B1, ENSG00000230323, PAK3, AQP1, ZBTB12, DIMT1, LATS2, MED11, RHCE, SNORD1B, PROM1, ENSG00000258552, ENSG00000260101, CCDC126,
KCNQ1-AS1, HS1BP3, ZBBX, CTPS1, DHTKD1, HOXC-AS1, AC010319.3, ZNF711, OGDH, C1orf50, RPS11, THOC1, ZNF136, SCFD2, SHQ1, AC112907.3, CATSPERG, MIR2276, ARHGEF10, PCMTD1, GATA2, ARPC4-TTLL3, NUP214, ENSG00000279550, ENSG00000269749,
SNX10, ENSG00000250721, ENSG00000225496, DNAAF19, AC008897.2, FLI1, CCND2, SNORD121B, SKIC8, RPUSD4, MIR4452, UBAC1, OR5P4P, RPS2P3, SLC1A2-AS1, LIFR-AS1, PET117, HEATR1, CPNE3, SHOC2, AHDC1, PDXDC2P, SDR39U1, PLCE1, USP6NL,
TEX38, C19orf47, SLC30A9, EMC1, HDAC11-AS1, TBX19, SHOC1, LRRC38, RERGL, ENSG00000225507, JPX, VIM-AS1, PLAC1, SAMD9, IGSF11, CROCCP1, ABCB1, ICAM5, ZMAT4, EPHA6, PCBP3, ARL2BP, RPL22L1, ATP6V0D1, PRRC2A,
PIH1D2, AC007879.3, ENSG00000250061, RP2, SPG11, ENSG00000224463, ATP6V0A4, ZBTB3, FIRRE, YME1L1, RO60, SCN9A, CTNND2, RNU6-1019P, TP53BP1, MIR4669, LOC124906195, B4GALT4, ANGEL2, AC005332.1, LOC124904580, GTF3A, PLIN5, TXNDC5, CREBBP,
LINC00327, CHRNA10, RPL13AP21, ADNP, ZFAND4, LRAT, LIN54, TLK1, MAPT-IT1, IFRD2, ENSG00000237478, CREB1, MALT1, LINC01142, TMEM39B, ENSG00000254417, HLTF-AS1, LOC124900564, SCARA5, CTXN3, ZFP57, CELF2-AS2, TMEM182, RMDN3, ENSG00000259066,
ENSG00000278867, NFU1, ENSG00000236018, ARID5A, NAT14, PROX1-AS1, S100PBP, PDC, OAF, NIBAN3, SLC25A44, SMG5, BRD9, SEZ6L, ENSG00000254192, CLHC1, MIR15B, RNU2-10P, CEP57, MRRF, ZNF493, CDC42P1, TPGS1, ARF4, ANKH,
HSF1, CHEK1, RGL1, TANC1, RPF1, MIR378D2HG, AC005072.1, RSPH1, CHPF, PANK1-AS1, CCDC186, PDE7B, INO80, ENSG00000264246, EFL1, FOXJ1, IL12A, ADGRE3, ENSG00000256594, CEP290, RPS7P3, GPR137C, POLE3, CCDC8, IBTK,
RGSL1, LOC105375448, POC1B-GALNT4, ENSG00000248647, FAAP24, GPT2, NUTM2A-AS1, ZNF79, PRADC1, SNORD95, RIN3, ENSG00000249330, LSMEM1, RDM1P5, AC007923.4, ENSG00000248668, ZNF248, POLR2G, ENSG00000179038, TRMT1L, SIPA1L3, POLR2J2-UPK3BL1, EBAG9, MZT1, SPAG7,
LGMN, CPEB1, MTHFSD, GTF2IRD1, ATL1, ARMCX6, PRAME-AS, ENSG00000234721, CHIC2, LOC105370024, ENSG00000273106, TRIM64EP, PPP1R9B, PKP4, HNRNPR, AL391095.3, ENSG00000241022, RPSA, AC100793.2, LIX1L-AS1, SRSF2, VMP1, CFAP210, ENSG00000253819, TLR10,
AP4E1, EPHB3, RERE, AC100836.1, ALG3, MED18, RPAIN, RNU6-353P, PRKG1-AS1, LOC100506235, AL354754.1, TSC22D2, CPEB2-DT, PCF11, RPS2, MFSD8, CDX2, MB, SULT4A1, TEAD4, ENSG00000248278, KIF19, ENSG00000271538, RRP36, SNX29P2,
KCNIP2, OSGIN1, AC048341.2, LINC00229, ANKRD17, AC124893.1, NPAT, SOCS4, LINC02168, ZNF584, PGAP2, ENSG00000268364, RIIAD1, STC1, ENSG00000279650, USP11, ENSG00000230212, RPL10P15, TUT7, ADPRHL1, GRAP2, AC010761.1, ENSG00000227141, PKD1L2, AC012081.1,
NAA20, PGBD4, ENSG00000279248, ENSG00000171570, METTL21A, ARMC12, HMGCS1, TAT-AS1, LRFN3, LOC124902923, SNRPA, GRHL1, SRRM4, ENSG00000252850, CASC23, CELF2, POLA1, RPP38-DT, C19orf81, ZNF691, AP005202.1, IGLV1-51, PMF1-BGLAP, ID4, BZW1,
NPY6R, SLC26A10P, GNG11, ILRUN, TMEM50A, AP001619.1, RLN1, VSIG10L, ENSG00000227177, TNC, FBLL1, CADPS2, ENSG00000271849, IFI44, TMEM18, CASP8AP2, CCNJ, AC017083.2, ARCN1, DENND5A, TMEM217, ENSG00000236936, ENSG00000259474, ENSG00000255339, TMED9,
ENSG00000241573, ENSG00000249240, AC005162.2, LINC00463, PROS1, GHET1, ZKSCAN1, FNBP1, SOCS1, SAMD5, ABCD1, MIR6512, RN7SL531P, HNRNPH2, CCDC13, FEZF2, LBH, AC073367.1, ACVR1, CCDC66, RPL7P49, ZNF514, AC009570.1, CCDC110, DUSP28,
MMP16, AL160291.1, SEPTIN7P2, FABP5P3, EIF4E3, LINC02965, AL031848.2, UTP11, DYNLT3, ENSG00000226445, ATAD2, LOC105370993, ADRA2A, INPP5F, AC068413.1, PARP11, INTS4, AC090409.2, ARHGAP33, ATG2A, MRPS25, UQCRC2, AGT, AL391497.1, ENSG00000250027,
BRAT1, RPL23AP40, MKRN1, GTSE1, ENSG00000267986, SETD4, KMT2A, ADM, SCRN3, ENSG00000265179, MRPS31P5, TAGAP-AS1, WEE2P1, PIK3CD, RNF19B, MAPRE1P3, ENSG00000270588, TRMT1, NFKBIE, AC091564.6, RNFT1, CLINT1, AL132655.3, HTATSF1, TXNDC9,
SART3, MRPL1, AF111169.2, PEX3, FCRL5, RAB24, ENSG00000279994, NME5, TRIM5, AL451085.1, PRCC, GLUD1P2, PPP1R3E, ENSG00000249650, MORF4L2, LAMTOR5, ZSCAN16-AS1, ZNF521, CXXC5, MED4, GBF1, AC087439.2, FBXO25, TARBP1, ZNF217,
ENSG00000275386, EOLA1, TRPM1, OSBPL9, TAF13, ZNF260, ENSG00000276991, CEP41, ENSG00000214546, BCAT2, ZNF426-DT, TMEM11-DT, LINC00427, PTPA, CEBPZOS, HEATR3, ENSG00000272180, TMSB4X, ENSG00000250756, SF3A3, PKN2-AS1, SMIM13, CDKN3, HAUS5-DT, SLC8B1,
ENSG00000254333, FAM149B1, ENSG00000256861, TMEM165, MBL1P, snoZ196, EIF4E2, EPHA2, MESTIT1, PCID2, RNY1, ENSG00000267280, AC009403.2, EML4-AS1, ENSG00000234122, FAM120AOS, MARCHF10, ISOC1, TOR1A, MYO9A, PSMA2P3, STAG1-DT, VWA7, RPF2, GNL3L,
ASCL3, RNU6-483P, ENSG00000272476, ZFHX4-AS1, RNU6-53P, RNU6-67P, GOLM2, UEVLD, NDFIP2, HDHD5, FAM219A, RGS4, POLRMT, LPGAT1-AS1, ENSG00000267120, ENSG00000267314, MIR302D, AC009163.7, ENSG00000232104, UTP25, NCAPG2, THRAP3, PARD3B, FXYD3, MT-ND4L,
ZNF557, SAP30L-AS1, HMGB3P22, AC120024.1, MAP4K5, PDE6A, RTL10, TTC7A, TLE3, COX18, RPL23AP7, MAOA, KAZALD1-DT, ENSG00000230138, ENSG00000255947, CADM3, DNM1L, TTC9-DT, FGGY, CCNA1, RNU6-887P, SPC25, ENSG00000244642, LINC02023, HSBP1L1,
ENSG00000226644, CFAP161, NDUFV3, ZNG1E, ACVRL1, ZNF271P, VIPR1, VPS39, SYCP2L, PER2, ZNF252P-AS1, NOP58, TIMM23B, ZNF624, TMEM70, SSNA1, TMEM14B, RAI14, L3MBTL1, TIMM23, TLN1, EFCAB6, NEXN, TM9SF2, AC010997.3,
UNC80, TLL1, ZNF277, SF1, RN7SKP30, AC008543.3, TLX2, BTG1, PAAF1, ZNF230-DT, LINC01699, DGKD, SNRNP48, PJA1, KCNK2, MARVELD1, SNCAIP-AS2, METAP1D, FFAR3, SP8, CDH8, ST13, CDK6-AS1, ZNG1A, CD300LG,
WDR59, MADCAM1, STAT4, CBLC, FGF8, PTPN1, RPS10-NUDT3, ENSG00000254233, MIR374A, COMMD8, CAMLG, LOC124904890, ASIC1, STAG3, OBSL1, SF3B6, EIF2AK4, FAM81B, HSPB2, HEATR5A, MVP, DNAJC24, MIR5690, GCLM, RNU6-32P,
GMNN, RPL26P8, GZMK, MYPN, FOSL2, LAMA2, ZFYVE28, CSMD3, ENSG00000227176, LY6S-AS1, ENSG00000278958, CBLB, ACTN1-DT, RPS29, TOP3B, TIPIN, OPA1, ACKR2, RNU1-74P, GSTP1, ZNF487, AL049648.1, ARHGEF12, COL13A1, ENSG00000177337,
SLC19A2, GABARAPL2, ENSG00000248925, ENSG00000257818, ACTL11P, SAT2, CIAO1, EID2, AC012574.1, XYLB, ATXN1L, BTK, ENSG00000267144, DCAKD, VDAC1P13, PEX10, WWC3, ENSG00000274922, PTGES3L, TBL1X, SNORA17B, DPYD-AS2, YARS1, AKAP10, FGF23,
ZNF428, ENSG00000258704, NXPE3, GOLPH3L, MAST2, MIR3115, RN7SL55P, FKBP15, SNTN, WDR5B, AL358473.1, SCO1, AL139424.1, KRT10-AS1, MAN1A1, ENSG00000279539, RELB, RNF2, BATF3, ENSG00000273255, RRM2B, COMMD6, UROD, OBI1, TMEM266,
SPINK13, AL121970.1, MTUS1, PGAM1, BCLAF1, USP37, NEDD8-MDP1, ENSG00000260213, PDE9A, NBPF25P, DNAH5-AS1, EVL, LOC100419356, ENSG00000224128, NIPA1, GALNT15, TFAP2B, MASTL, H3C11, AC107884.2, ENSG00000257228, APOBEC2, TMEM183A, SPRYD3, H2BC11,
VHL, ARPC1B, AC073641.1, GGA2, ZNF703, LINC02101, EMSY, CCNB2P1, MARCHF9, ZBTB6, ENSG00000217776, MIDEAS, JADE2, MRPS27, CEPT1, LETM1, ERH, ZSCAN21, MIMT1, REEP2, INPP5B, ECI1, ENSG00000226314, AFF4, ENSG00000233117,
AC026458.2, ETNK1, ENSG00000248949, AQP4, THAP9, SNORD55, AL359710.1, SLC38A10, HFM1, TTC33, FRRS1, NUP153, ZNF214, SNW1, B4GAT1, KRT18P12, NUP35, RNA5SP452, DPPA3P6, AC004839.2, ZNF658, MIR548AQ, AL360157.1, STMN3, GSTM2,
ENSG00000283515, ZFAT, NMRK2, AL359091.5, ENSG00000215838, LOC105373888, ENSG00000265313, ANKZF1, LINC01634, SAV1, PAPSS2, CCDC122, ZER1, AC084824.4, AP001025.1, LINC00869, RPL9P3, ENSG00000281938, SDCCAG8, ENSG00000270316, HOXC10, AC010336.1, UNC50, FERMT2, ZNF263,
GPR137B, FOXJ2, ENSG00000251461, PEX7, APCDD1L-DT, AMDHD1, SCO2, AC011352.1, TRAJ34, CRLF3, WDR53P1, ATP13A1, NR4A1, AC022146.2, ZC3H7A, HMGN2, PITRM1, LOC102723670, ZSCAN32, BRPF3, DLX4, RNU6-674P, EEF1A1P34, VPS50, AL731577.2,
ITGB1-DT, MAD1L1, LRRC49, GAA, SLC41A3-AS1, AC062020.1, TMEM177, TBX21, TMCC2, LINC01833, SERPINB8, DMTF1-AS1, PLCXD2, B3GALT2, VCF2, NXNL1, WDR89, LOC100287808, ENSG00000242262, AC005906.2, RELT, NRG4, ZHX1, PDSS1, MINDY4,
PSMG3-AS1, TFDP1, ENSG00000260475, AC024603.1, SHOX2, TMUB1, BMP7, WDR87, FAM229A, PAK4, RNU2-61P, DCXR-DT, ENSG00000224887, NECAB1, AC013553.4, RAB34, TRIM4, LOC284798, VLDLR, TBC1D8B, SIAE, ENSG00000232493, LOC101927410, TBXAS1, CA12,
EPM2AIP1, SEC62, CHRNA7, ZNF606-AS1, RBM5-AS1, RNA5SP495, FASTKD2, PRELID1, AC020594.1, ZFP41, IL17D, MAP9, IPO4, SLAIN1, LRP8, AKT3-IT1, TMEM144, CRCP, AP005899.1, HGH1, RBMXL1, ENSG00000259602, DCTN4, TMEM127, RPL31P38,
GPR180, AL355095.1, LOC100420298, MAMLD1, ELAVL2, SF3B3, AP001172.2, PDZD7, ENSG00000261147, EXD2, TAF5, COMT, DCP1B, C10orf95-AS1, SYNGR2, VEGFC, AC100871.2, PBX3, MIR4443, ENSG00000229559, CALR3, AC020743.3, ENSG00000244239, CHTOP, MXD1,
TRAIP, THBS4, SLC15A1, C10orf90, ASIC3, RFNG, ACBD5, CSRNP2, MRPL55, BLOC1S1, AC087257.1, TXNDC17, AC073912.2, SH3BP5, PTPN13, PSMD8, B4GALT5, SLC4A8-AS1, MTM1, ENSG00000267552, ZNF101, AC093639.1, BCRP8, SEC24B, SMYD2,
RAB3C, ENSG00000267110, LINC02706, SH2D6, CRTC3-AS1, METTL27, GREP1, CCDC190, CLIC2, SELENOOLP, C18orf54, AK4, ARMC5, ENSG00000263063, ZNF160, AF279873.4, PALB2, AC113192.3, CLCN3, UBB, TNS2-AS1, MIR766, RELA, CYB5R5, LMNB1-DT,
GALNT6, CPD, KCNE4, BCL7B, INTU, ENSG00000215486, COLEC12, MAPKAPK5, ENSG00000239969, GOLGA4, LOC127814295, ENSG00000278708, BPNT2, CDH15, RIC8B, SMAP2, FP325332.1, HOXC4, BMP1, RPS15AP31, HES4, ENSG00000270409, CASK, ENSG00000279264, TULP1,
AC013549.4, CSNK1G2, SMURF1, ENSG00000230695, AL356310.1, ETAA1, AC127024.2, PARPBP, EVPLL, ENSG00000261882, EOMES, C15orf61, PACS2, FKRP, ENSG00000166848, ENSG00000267653, MSL1, RN7SKP183, CIBAR1-DT, FANCG, KANSL3, USP24, MAP4K3-DT, SNHG10, AP3M2,
UBE2V1P10, RPL38, ULK4, DPPA3P10, ZBTB8B, CYP11A1, AC067750.1, AEBP2, ENSG00000255909, FHIP1A-DT, LBX2-AS1, AC120114.2, NRM, ENSG00000236514, NDUFA11, AC016831.1, GRAMD4, TMEM208, KDM6A, PPIF, CDH16, GRIN2B, CYP27B1, SC5D, CRYAB,
RNU6-1066P, SNHG20, LOC105370532, MAP2K4, SYT11, ERBIN, LY6G6D, CATSPER2, MIR3912, ENSG00000228274, LMF2, ENSG00000274934, UQCC4, PRP4K, CYREN, PRIM1, RNF207, PFDN2, SMARCC2, HMGB3, CCKAR, HLF, ST6GALNAC4P1, PCED1B, COX7A2,
NBPF3, ENSG00000249311, STOX2, ENSG00000260219, USP44, PSMD7, SMAD5, ZDHHC18, LOC124902769, RPL11, SH3BP4, AC073896.4, AMDHD2, ABCA17P, PMPCB, PLTP, ZNF333, ARFGEF1, ENSG00000277524, CTF2P, ATXN2L, ARHGEF11, GPN2, MAEA, STAP1,
LNCMB2, BMP6, LSM4, FZD1, YES1, ST6GAL2, NOAZFP, ENSG00000270705, ZKSCAN4, COX19, ENSG00000253966, MIR4729, IL2RB, DCTN3, ENSG00000253118, RNF216P1, PLCG1, ENSG00000278013, THAP6, COPS4, RAP1GDS1, RN7SKP195, LOC105370047, SPSB4, ADPRM,
ORAI1, ENSG00000228289, ENSG00000249829, HERPUD1, CCHCR1, RNU6-249P, ENSG00000277828, KIAA1328, OS9, NECTIN1, POLR1HASP, ENSG00000278982, GAL3ST4, NCLN, SEMA6C, SFR1, ENSG00000232709, GPBP1, AL050327.1, RNU6-358P, PPBPP2, PRMT2IP, CCNI2, CDH3-AS1, ZFP91,
CASC18, AC131212.1, TRBV5-5, IDO1, SNCA, MIR512-2, UBXN1, BEX5, RN7SL110P, TLK2, PGM2, TOX3, ANP32AP1, ENSG00000248138, CUL2, KIAA0753, AGAP1, TDP2, IL17RC, IQSEC2, RNU6-1, VPS35, AC009120.4, ENSG00000278045, RADIL,
SNX21, LRRC36, CHMP7, INTS6-AS1, ZBTB25, AC005586.2, AP000857.2, PPP1R16B, AC026726.1, LINC02288, PCIF1, ZC3H12C, PPP4R2, LMBR1L, HCP5, GRK6, ENSG00000263809, PPFIBP1, FSCN3, C1GALT1C1, RAPGEF1, FCF1, PRDM8, LINC00972, PAWR,
EML4, ENSG00000283402, FBLN5, GGT7, CCDC144A, WDR91, MIR188, POLD3, MEGF6, RNA5SP304, ENSG00000228958, TASOR, TMEM59, ENSG00000197445, ELFN1-AS1, POLR3B, RABL2A, POLR2D, AC007849.1, MAP2K5-DT, ENSG00000228485, LRPAP1, EYS, CTSS, APMAP,
MIR3659HG, RNPC3-DT, DHX57, MYG1-AS1, ANGPTL7, TRBV23-1, CXXC4-AS1, C18orf32, ZFAND2A, TRBV6-4, ENSG00000282278, THUMPD2, POLR2K, ADH5, ENSG00000267676, ENSG00000279576, FNIP1, MIR320A, LOC107986277, ENSG00000260735, TSC22D4, DQX1, KSR2, RUFY3, RTN4R,
KIF3C, DNMBP, LIMD1, UBL3, NCEH1, ICE2, PAPOLA, TUBB8P1, AC012501.2, PRDM2, ENSG00000235354, LSM7, MIOS, MRPL39, ADTRP, HMGA2, HPCA, AC010139.1, CHGB, FBXO22, NME2, ADI1, TRBV6-6, SOCS5, ENSG00000259315,
DENND2B, RNU2-29P, DMRTC2, ZNF620, RARB, PTCD1, NCKAP5-AS2, CASC16, AL008721.2, MAP1LC3A, MIPEPP3, UQCR11, TPP1, KBTBD7, MCRIP2, AC026954.3, UBAP1, SDR9C7, RYR2, USP2, AL020996.1, TNK2, AC005920.1, AC007347.1, NIPBL,
LNCOC1, PAPPA, MIR3128, SNORA13, SEL1L, PSMA4, ZGPAT, SDAD1, SIX1, INPPL1, GPN3, KIAA1191, ENSG00000251445, FCER2, AC078962.1, DKC1, LGALS3BP, PRDM1, FEZF1-AS1, WDR49, AL732314.6, C8orf44, NEMF, MT-TN, HOXB3
